# Abnormal Sarcomere Morphology MP:0004090

Organism: Mus musculus
Source: Enrichr library MGI Mammalian Phenotype Level 4 2024
Set type: genes associated with a phenotype
Resource: http://www.informatics.jax.org/

Genes (53):
Acta1 Actc1 Actn2 Akap13 Bin1 Cacna1s Calr Cap2 Casq1 Casz1 Cfl2 Chchd10 Cisd2 Cxadr Daam1 Dmpk Flnc Gaa Hspb7 Itpa Kalrn Klhl31 Klhl40 Lmna Lmod2
Lmod3 Mapt Med30 Mir208a Mybpc1 Myh11 Myo18a Neb Nebl Opa1 Plpp7 Rangrf Rbm20 Ryr1 Smarcd3 Stac3 Synm Tcap THUMPD3-AS1 Tmod1 Tnni3 Tnnt2 Trim54 Ttn Vcp
Vegfa Xirp1 Zdhhc16
